# Dnajc5

Organism: Mus musculus
Source: miEAA, miRTarBase mature

microRNAs (2):
mmu-miR-324-3p mmu-miR-136-5p
